Organism: Caenorhabditis elegans
Source: WormEnrichr library RNAi Phenotypes WormBase 2018
Set type: genes associated with a phenotype

Genes (16):
atg-13, B0336.7, bec-1, glo-4, lgg-1, lgg-3, pgp-2, R07B1.9, rad-23, rgs-5, rpn-10, vha-1, vha-12, vha-13, vha-2, vha-5

Gene list: persistence of paternal mitochondria WBPhenotype:0002122
